Organism: Mus musculus
Source: SMPDB, Enrichment Map gene sets
Note: members projected from human orthologs

Genes (10):
Anpep Casp7 Gclc Gclm Ggt6 Gpx1 Gsr Gss Gsto2 Oplah

Pathway: Glutathione Metabolism
Identifier: SMP0000015
